# CCGAGCC

Organism: Mus musculus
Source: miEAA, miRBase Seed family mature

microRNAs (1):
- mmu-miR-615-3p
